Organism: Homo sapiens
Source: Harmonizome dataset GAD Gene-Disease Associations
Set type: disease
Association: gene-disease associations curated from genetic association studies
Measurement: genetic association by data aggregation from genome-wide association and other genetic association studies

Genes (20):
MEPE, ZBTB40, SPTBN1, CCDC170, LRP5, CRHR1, DCDC1, FOXL1, HLA-E, STARD3NL, TNFRSF11A, ESR1, AKAP11, SP7, TNFRSF11B, LOC344382, TNFSF11, WLS, HDAC5, TSBP1

Gene list: bone mineral density (spine)
disease cluster belonging to disease group metabolic (Genetic Association Database)
